# PD139239

Organism: Homo sapiens
Source: Probes & Drugs

Targets (4):
- CAVIN4 (caveolae associated protein 4): covalent
- MURB: covalent
- MURD: covalent
- MURE: covalent
